acetyl-CoA transmembrane transporter activity (GO:0008521)
Homo sapiens, miEAA, GO Annotations indirect mature

microRNAs (54):
- hsa-let-7f-5p
- hsa-miR-1262
- hsa-miR-150-5p
- hsa-miR-153-5p
- hsa-miR-155-5p
- hsa-miR-186-3p
- hsa-miR-1908-3p
- hsa-miR-24-3p
- hsa-miR-25-3p
- hsa-miR-30a-5p
- hsa-miR-3129-3p
- hsa-miR-3145-5p
- hsa-miR-3199
- hsa-miR-32-5p
- hsa-miR-335-5p
- hsa-miR-363-3p
- hsa-miR-365a-5p
- hsa-miR-365b-5p
- hsa-miR-367-3p
- hsa-miR-383-3p
- hsa-miR-4266
- hsa-miR-4284
- hsa-miR-4499
- hsa-miR-4506
- hsa-miR-4537
- hsa-miR-455-3p
- hsa-miR-4695-5p
- hsa-miR-4701-3p
- hsa-miR-4779
- hsa-miR-500a-3p
- hsa-miR-503-5p
- hsa-miR-508-5p
- hsa-miR-5186
- hsa-miR-5583-5p
- hsa-miR-651-5p
- hsa-miR-6512-3p
- hsa-miR-6516-5p
- hsa-miR-661
- hsa-miR-6720-5p
- hsa-miR-6736-5p
- hsa-miR-6742-3p
- hsa-miR-6747-3p
- hsa-miR-6776-5p
- hsa-miR-6778-3p
- hsa-miR-6849-3p
- hsa-miR-6850-3p
- hsa-miR-6857-3p
- hsa-miR-7109-3p
- hsa-miR-766-3p
- hsa-miR-767-5p
- hsa-miR-7977
- hsa-miR-8052
- hsa-miR-92a-3p
- hsa-miR-92b-3p
